Hernia, Femoral
Homo sapiens, Enrichr library DisGeNET

Set type: genes associated with a disease
Resource: https://www.disgenet.org

Genes (10):
- ADAMTS2 (ADAM metallopeptidase with thrombospondin type 1 motif 2)
- COL1A1 (collagen type I alpha 1 chain)
- COL2A1 (collagen type II alpha 1 chain)
- COL5A1 (collagen type V alpha 1 chain)
- COL5A2 (collagen type V alpha 2 chain)
- PTDSS1 (phosphatidylserine synthase 1)
- SLC26A2 (solute carrier family 26 member 2)
- SLC2A10 (solute carrier family 2 member 10)
- TBX1 (T-box transcription factor 1)
- TRIP11 (thyroid hormone receptor interactor 11)
